Organism: Rattus norvegicus
Source: miEAA, GO Annotations indirect mature

microRNAs (3):
- rno-miR-124-3p
- rno-miR-17-5p
- rno-miR-98-5p

microRNA set: cellular response to hormone stimulus (GO:0032870)
